GO term: glial cell-derived neurotrophic factor receptor binding
Species: Bos taurus
Database: Gene Ontology annotations
Description: A growth factor that binds selectively and non-covalently to glial cell-derived neurotrophic factor receptors.
Identifier: GO:0030116
Parent terms: is a growth factor receptor binding
Aspect: molecular function
Evidence codes: IEA electronic annotation

Genes annotated directly: enables, IEA (4):
ARTN, GDNF, NRTN, PSPN
